Bile Duct Neoplasms
Homo sapiens, Harmonizome dataset HuGE Navigator Gene-Phenotype Associations

Set type: phenotype
Association: gene-phenotype associations by automated GWAS curation
Measurement: genetic association by text-mining

Genes (48):
MYH1 APC GSTO1 MUC5AC NRAS MUC2 PTEN MIR146A GNB3 KRAS GSTO2 BRAF PIK3CA SERPINA1 GNAS IDH1 MET PARP1 CDKN2A INS FUT3 KLRK1 TYMS PTPN3 ARID1A
ABCG8 MCL1 OGG1 CTNNB1 EGFR NEIL1 FUT2 AKT1 TP53 ABCC2 XRCC1 SMARCB1 MST1 RXRA MTHFR PBRM1 BCL2 TERT BAP1 RXRB IDH2 NFE2L2 HFE
